aggressive NK-cell leukemia
Caenorhabditis elegans, Alliance of Genome Resources disease annotations

A leukemia that is characterized by the systemic proliferation of NK cells closely associated with Epstein-Barr virus and that is located in the peripheral blood, bone marrow, liver, and spleen.

Identifier: DOID:1035
Synonyms: aggressive NK-cell leukaemia; large granular lymphocyte leukemia, NK-cell type; natural killer cell leukaemia; natural killer cell leukemia
Parent terms: is a cell type cancer; is a lymphoid leukemia; is a leukocyte disease
Evidence codes: IEA electronic annotation

Associated genes (1):
- sta-1 (Signal transducer and activator of transcription 1): implicated via orthology, IEA based on STAT5B (Hsa)
